Kinase: NLK (nemo like kinase)
Organism: Homo sapiens
Source: KEA3, prePPI library
Content: binding partners predicted by PrePPI

Interacting proteins (653):
ABI1, ABL1, ABL2, ABTB2, ACAP2, ACVR1, ACVR1B, ACVR1C, ACVR2A, ACVR2B, ACVRL1, ADAM17, ADRB2, AKT1, AKT2, AKT3, ALK, AMHR2, ANK2, ANK3, ANKEF1, ANKFY1, ANKHD1, ANKIB1, ANKLE2,
ANKMY2, ANKRA2, ANKRD10, ANKRD12, ANKRD13C, ANKRD16, ANKRD17, ANKRD26, ANKRD27, ANKRD28, ANKRD29, ANKRD33B, ANKRD34B, ANKRD36, ANKRD36B, ANKRD37, ANKRD39, ANKRD40, ANKRD42, ANKRD46, ANKRD49, ANKRD50, ANKRD52, ANKRD55, ANKRD6,
ANKS1A, ANKS3, ANKS4B, APC, APCDD1, ARRB2, ASAP1, ASB6, ASB7, ASB8, ASGR1, ASZ1, ATM, ATXN1, AURKA, AURKC, AXIN1, AXIN2, BACH1, BARD1, BARX1, BCL2, BMP2, BMP4, BMPR1A,
BMPR1B, BMPR2, BMX, BRAF, BRSK2, BTK, BTRC, BUB1, CAB39, CAD, CALR, CAMK1, CAMK1D, CAMK2A, CAMK2B, CAMK2D, CAMK2G, CAMKK1, CAMKK2, CASK, CAV1, CBL, CBY1, CCNA2, CCNB1,
CCND1, CCND3, CCNE1, CCNG1, CCNK, CCNT1, CCNY, CCP110, CD44, CDC42BPA, CDC42BPB, CDC42BPG, CDK1, CDK10, CDK11B, CDK12, CDK13, CDK14, CDK15, CDK16, CDK17, CDK18, CDK19, CDK2, CDK20,
CDK4, CDK5, CDK5R1, CDK6, CDK7, CDK8, CDK9, CDKL1, CDKL5, CDKN2B, CEP97, CETN2, CHD8, CHEK1, CHUK, CILK1, CIT, CLK1, CLK2, CLK3, CLK4, CNKSR3, CNOT11, CNOT12, CNOT2,
CNOT3, COPB1, CREB1, CREBBP, CRKL, CSK, CSNK1A1, CSNK1A1L, CSNK1D, CSNK1E, CSNK1G1, CSNK1G2, CSNK1G3, CSNK2A1, CSNK2A2, CSNK2A3, CSNK2B, CTNNB1, CTNNBIP1, CTNND1, CTR9, CUL1, CUL3, CUL4A, CYLD,
DAPK1, DAPK2, DAPK3, DCAF7, DCLK1, DDR2, DGKZ, DKK1, DKK3, DOCK7, DSTYK, DUSP10, DVL1, DVL2, DYRK1A, DYRK1B, DYRK2, DYRK3, EGFR, EHMT1, EIF2AK1, EIF2AK2, EIF2AK3, EIF2AK4, EIF2S1,
ELAVL1, EP300, EPHA1, EPHA10, EPHB2, ERBB2, ERBB3, ERN1, ERN2, EZR, FAM222A, FAM222B, FBXW11, FBXW4, FBXW5, FEM1A, FEM1B, FEM1C, FER, FES, FGFR2, FGFR3, FGFR4, FKBP1A, FOXO1,
FOXO3, FOXO4, FRK, FUT8, FYN, FZD10, GABPB1, GABPB2, GAK, GALNT1, GALNT2, GALNT3, GIT2, GNAI2, GNAI3, GNB1, GRB10, GRB2, GRK1, GRK2, GRK4, GRK5, GRK6, GRN, GSC,
GSK3A, GSK3B, HACE1, HCK, HCLS1, HDAC1, HGS, HHEX, HIPK1, HIPK2, HIPK3, HIPK4, HMGXB4, HSP90AB1, HSPA4, HSPA5, HSPA8, IBTK, IFNAR1, IFNG, IGF1R, IKBKB, IL6ST, ILK, ING2,
INPP5K, INSR, INSRR, INTS2, INVS, IRAK1, IRAK3, ITK, JAK1, JAK2, JAK3, JUN, JUP, KALRN, KIDINS220, KIT, KPNB1, KRIT1, KRTAP10-3, KRTAP4-2, KRTAP5-6, KRTAP5-9, KSR1, KSR2, LATS1,
LATS2, LCK, LCORL, LECT2, LEF1, LEMD3, LIMK1, LMTK1, LMTK2, LMTK3, LRP1, LRP6, LRRK2, LYN, MAK, MAP2, MAP2K1, MAP2K3, MAP2K4, MAP2K5, MAP2K6, MAP2K7, MAP3K1, MAP3K10, MAP3K11,
MAP3K12, MAP3K13, MAP3K19, MAP3K2, MAP3K20, MAP3K21, MAP3K3, MAP3K4, MAP3K5, MAP3K7, MAP3K9, MAP4K1, MAP4K2, MAP4K3, MAP4K4, MAP4K5, MAPK1, MAPK10, MAPK11, MAPK14, MAPK15, MAPK3, MAPK4, MAPK6, MAPK7,
MAPK8, MAPK8IP3, MAPK9, MAPKAPK2, MAPKAPK5, MARK1, MARK2, MARK3, MAST1, MAST2, MAST3, MAST4, MASTL, MATK, MCC, MDM2, MED12, MEN1, MESP1, MEX3B, MIB1, MIF, MINK1, MLXIPL, MOB1B,
MORC3, MPHOSPH8, MRE11, MTOR, MYB, MYBL1, MYBL2, MYLK, MYO3A, MYO3B, NBN, NCK1, NCK2, NCOR1, NEK1, NEK2, NEK3, NEK4, NEK6, NEK9, NFKBIA, NFKBID, NHERF1, NKX2-5, NLK,
NOTCH1, NOTCH2, NOTCH3, NOTCH4, NRBP1, NTRK3, NUAK1, NUAK2, NUDT12, OBI1, OXSR1, PAFAH1B1, PAK1, PAK2, PAK3, PAK4, PAK6, PAN2, PASK, PDGFRA, PDGFRB, PDPK1, PHKG1, PHKG2, PIAS1,
PIAS2, PIAS4, PIK3R4, PIM1, PIN1, PINK1, PKM, PKMYT1, PKN1, PKN2, PKN3, PLA2G6, PLK1, PLK2, PML, POTEE, PPFIA1, PPFIA4, PPM1A, PPP1R12A, PPP1R12B, PPP1R16A, PPP2CA, PPP2CB, PPP2R1A,
PRKAA1, PRKAA2, PRKAB1, PRKACA, PRKACB, PRKACG, PRKAG2, PRKAR1B, PRKAR2A, PRKAR2B, PRKCA, PRKCB, PRKCD, PRKCE, PRKCH, PRKCI, PRKCQ, PRKCZ, PRKD1, PRKD2, PRKD3, PRKDC, PRKG1, PRKG2, PRKX,
PRKY, PRP4K, PSKH1, PSMD1, PSMD10, PTEN, PTK2, PTK2B, PTPN11, PTPRK, QRICH1, RAB6A, RAC1, RAC2, RAD23B, RAD50, RAF1, RAI14, RANBP2, RANGAP1, RASA1, RBBP4, RCHY1, RHOA, RIOK1,
RIPK1, RNASEL, RNF138, ROCK1, ROCK2, ROR1, ROR2, RPS6KA1, RPS6KA2, RPS6KA3, RPS6KA4, RPS6KA5, RPS6KA6, RPS6KB1, RPS6KB2, RPS6KC1, RYK, SBK1, SBK2, SCYL2, SDR16C5, SETD2, SFRP1, SFRP2, SGK2,
SGK3, SHANK2, SIAH2, SIK1, SIK2, SIK3, SIRT1, SIX3, SKI, SKIL, SKP2, SLK, SMAD1, SMAD2, SMAD3, SMAD4, SMAD5, SMAD7, SMAD9, SMC3, SMURF1, SMURF2, SNCA, SNRK, SNX13,
SNX6, SOCS1, SOCS2, SOCS3, SOCS6, SOS1, SOX2, SPTBN1, SRC, SRPK1, SRPK2, STAMBP, STAT1, STAT2, STAT3, STAT5A, STAT5B, STK11, STK24, STK25, STK26, STK3, STK32B, STK32C, STK38,
STK38L, STK39, STK4, STRN, STT3B, STUB1, SUMO2, SYK, TAB2, TAF1, TANC1, TANC2, TAOK1, TAOK2, TAOK3, TBCK, TBL1X, TBL1XR1, TCF7L1, TCF7L2, TEC, TFDP1, TGFB1, TGFBR1, TGFBR2,
TLE1, TLE3, TLK1, TLK2, TNIK, TNK1, TNK2, TNKS, TNKS2, TP53, TRAF6, TRIB1, TRIB3, TRIM24, TRIM28, TRIO, TRPM7, TRPS1, TSC2, TTBK2, TTK, TWSG1, UBAP2L, UBE2D1, UBE2D3,
UHMK1, ULK1, ULK2, USP4, USP7, USP9X, VRK1, VRK2, VRK3, WDCP, WEE1, WNK3, WNT4, WWOX, YES1, YWHAB, YWHAE, YWHAG, YWHAH, YWHAQ, YWHAZ, ZAP70, ZDHHC17, ZEB2, ZFYVE16,
ZFYVE9, ZHX3, ZRANB1
